Organism: Rattus norvegicus
Source: Rat Genome Database disease ontology annotations
Evidence codes: ISO sequence orthology

Genes annotated directly (1):
- Card11 (caspase recruitment domain family, member 11): ISO from OMIM; ISO from ClinVar PMID:23149938

Disease: B-CELL EXPANSION WITH NFKB AND T-CELL ANERGY
Identifier: DOID:9005199
Synonyms: BENTA; BENTA DISEASE
Parent terms: is a Persistent Polyclonal B-Cell Lymphocytosis
